CYTH1 (Homo sapiens): relations recorded in curated interaction databases

CYTH1 interacts with ACTA1 (HPRD) [PMID 11438522]; AKT1 (IntAct) [PMID 32814053]; APEX1 (BioGRID) [PMID 28986522]; APH1A (IntAct) [PMID 32814053]; ARF1 (HPRD) [PMID 9756891]; ARF6 (BioGRID) [PMID 17846866]; ARFRP1 (BioGRID/HPRD) [PMID 10092663]; ARRB1 (BioGRID) [PMID 17846866]; ARRB2 (BioGRID) [PMID 17846866]; BACH1 (BioGRID) [PMID 33961781]; BACH2 (BioGRID) [PMID 33961781]; BDNF (IntAct) [PMID 32814053]; CALCOCO1 (BioGRID) [PMID 33961781]; CBS (IntAct) [PMID 32814053]; CCDC120 (IntAct/BioGRID) [PMID 28514442, 32296183, 33961781]; CCDC40 (IntAct/BioGRID) [PMID 28514442, 33961781]; CNKSR1 (IntAct/BioGRID) [PMID 28514442, 32296183, 33961781]; CYTH2 (BioGRID) [PMID 33961781]; CYTH3 (BioGRID) [PMID 33961781]; CYTIP (IntAct/BioGRID/HPRD) [PMID 11867758, 23469018, 26186194, 28514442, 32296183, 33961781]; DISC1 (IntAct) [PMID 31413325]; ESR1 (IntAct/BioGRID) [PMID 31527615]; FGF14 (IntAct) [PMID 32814053]; FOSL2 (IntAct/BioGRID) [PMID 32296183]; FRMD4A (BioGRID) [PMID 33961781].
CYTH1 interacts with FRMD4B (BioGRID) [PMID 33961781]; GNAQ (BioGRID) [PMID 17846866]; GPS2 (BioGRID) [PMID 33961781]; HNRNPH1 (BioGRID) [PMID 26760575]; HSP90AA1 (IntAct) [PMID 32814053]; INAVA (IntAct/BioGRID) [PMID 28514442, 29420262, 30355448, 33961781]; IPCEF1 (IntAct/BioGRID) [PMID 12920129, 28514442, 32296183, 33961781]; ITGB2 (BIND/IntAct/BioGRID/HPRD) [PMID 9765275, 10835351, 17321526]; ITSN1 (IntAct/BioGRID) [PMID 22558309, 35914814]; JUN (BioGRID) [PMID 33961781]; JUND (BioGRID) [PMID 33961781]; KCNE3 (BioGRID) [PMID 33961781]; KIF14 (BioGRID) [PMID 31586073]; OFD1 (BioGRID) [PMID 33961781]; PCNT (IntAct) [PMID 35914814]; PKM (IntAct) [PMID 24606918]; POTEI (BioGRID) [PMID 33961781]; PRKCD (HPRD) [PMID 11438522]; PRPS2 (BioGRID) [PMID 33961781]; PSENEN (IntAct) [PMID 32814053]; PYCR3 (BioGRID) [PMID 33961781]; RPS27A (IntAct/BioGRID) [PMID 29420262, 33961781]; SNAPC5 (IntAct/BioGRID) [PMID 32296183, 33961781]; SOX2 (BioGRID) [PMID 34732716]; STUB1 (IntAct) [PMID 32814053].
CYTH1 interacts with SYCE1 (BioGRID) [PMID 33961781]; TAX1BP3 (BioGRID) [PMID 33961781]; TNIP2 (BioGRID) [PMID 27609421]; TOP3B (BioGRID) [PMID 35748872]; TRIM23 (BioGRID/HPRD) [PMID 10748148]; UBA5 (IntAct/BioGRID) [PMID 26496610]; UBA52 (IntAct/BioGRID) [PMID 29420262, 33961781]; UBB (IntAct/BioGRID) [PMID 29420262, 33961781]; UBC (IntAct/BioGRID) [PMID 29420262, 33961781]; YWHAG (IntAct/BioGRID) [PMID 28514442, 33961781]; ZNRD2 (BioGRID) [PMID 33961781].